Organism: Mus musculus
Source: MSigDB 2026.2.Mm, Mammalian Phenotype Ontology

Members (153):
Actn4, Acvrl1, Adamts3, Adm, Akap13, Angpt2, Angptl4, Ankrd17, Arid1a, Bhlha15, Braf, Casp8, Cbfb, Ccm2, Cd2ap, Cd47, Cdk13, Clec1b, Commd9, Cpt2, Cxadr, Cyp11a1, Cyp51, Daam1, Dis3,
Dll4, Dnm1l, Dsg2, E2f3, Ece1, Efnb2, Elk3, Elp1, Eng, Enpp1, Ep300, Erg, Esr2, Eya4, F2, F2r, Fbn1, Fbxo11, Fhod3, Flt4, Foxn1, Foxo1, Foxp3, Gab1, Glmn,
Glrx3, Hacd2, Hand1, Hand2, Hand2os1, Hcst, Hdac7, Heg1, Hif1a, Hopx, Hras, Hsd17b7, Hspg2, Ids, Ifng, Ift88, Ighmbp2, Isl1, Itga9, Itgb1, Itgb8, Ivns1abp, Jup, Kcnh2, Kif3a,
Kmt2b, Lats2, Lpar4, Mb, Mdfic, Mecom, Med1, Mgrn1, Mks1, Muc5b, Mus81, Myh10, Myo18b, Myocd, Naca, Ncoa6, Nf1, Nfatc1, Nkx2-5, Notch2, Nras, Nsdhl, Pabir1, Parva, Pgap2,
Piezo1, Pik3ca, Pik3r1, Pip5k1c, Pkd1, Pkd2, Pkp2, Plcg2, Plvap, Prmt7, Prox1, Ptpn11, Qki, Ramp2, Rheb, Rtel1, Rttn, Runx1, Sall4, Senp2, Setd2, Setd5, Sos1, Sox18, Ssr2,
Sting1, Syk, T, Tbx5, Tcf21, Tdg, Tfpi, Tfrc, Tgfbr1, Tgfbr2, Tgif1, Tmem100, Tmod1, Tmsb4x, Tnnt2, Tpm1, Traf7, Trim37, Tsc1, Ttn, Ube4b, Ubr5, Vcam1, Vegfc, Wasf2,
Wt1, Xiap, Zeb1

Set: MP_EFFUSION
an abnormal collection of fluid in cavities or between tissues in the body
Exact source: MP:0021205
